mitochondrial transcription
Gallus gallus, Gene Ontology annotations

The synthesis of RNA from a mitochondrial DNA template, usually by a specific mitochondrial RNA polymerase.

Identifier: GO:0006390
Synonyms: transcription from mitochondrial promoter
Parent terms: is a mitochondrial RNA metabolic process; is a DNA-templated transcription; part of mitochondrial gene expression
Child terms with annotated genes: transcription initiation at mitochondrial promoter (4); termination of mitochondrial transcription (1)
Aspect: biological process
Evidence codes: IBA biological aspect of ancestor; IEA electronic annotation

Genes annotated directly (1):
- POLRMT (RNA polymerase mitochondrial): involved in, IBA; IEA

Genes annotated directly: involved in, IEA (5):
TWNK MRPL12 TFB2M A0A8V0YNK0 SLC25A33

Further genes annotated to more specific terms (3):
- MTERF2 (mitochondrial transcription termination factor 2)
- TFAM (transcription factor A, mitochondrial)
- TFB1M (transcription factor B1, mitochondrial)
